Organism: Homo sapiens
Source: Harmonizome dataset TISSUES Text-mining Tissue Protein Expression Evidence Scores
Set type: tissue
Association: protein-tissue associations from automated text-mining of biomedical literature
Measurement: association by text-mining

Genes (187):
TSHR, ADAT2, KRT80, PRKCA, MT1X, TPCN1, TG, TP73, DIO1, ANXA6, PPRC1, TP53, KAT5, LIMA1, S100A6, VCL, ITGB1, PRKAA1, PAX8, CDKN1A, TUBB2A, S100A4, GADD45A, SLC5A5, TUBB,
MADD, PTEN, BSG, BAX, MRO, RTN4IP1, ACTB, DEFB114, ACTG1, TLN1, ESR1, CCN2, FOS, TPO, THBS1, SSH3, PXN, SSH2, SLC26A4, ADGRE5, CCND1, PDE1C, AKT1, BTG1, MIR346,
DACT2, MIR191, RASIP1, CTDSPL, RET, PCM1, MIR130B, PAK6, MIR197, FLCN, PRKACA, SSH1, ENO1, TXNRD2, KAT7, FOXE1, MMP2, MTOR, EIF2AK2, PDE1B, CDH1, RAB27B, PIK3CA, LDHA, TACC3,
AURKC, MYH10, INSL3, HNRNPU, SNED1, MIR100, BUB1, ANXA5, MIR183, MAZ, RLN2, LDHB, MMP9, PROC, SLC7A5, TNFSF10, HDAC9, PLAU, TSG101, ESRRA, FGF17, SHC1, LY6E, SNORA29, LGALS3,
RXFP2, CHST14, CTSD, RPSA, DVL2, BUB1B, MIR31, FLNB, NAA10, SCTR, SEM1, TIMP1, APBB1, PLCG2, TFG, FN1, GABARAP, MMP3, KCNH2, HTRA2, CASP3, PPP3R1, COL18A1, CTSL, E2F1,
EGFR, VEGFA, ATF2, TIMP4, MIR221, FLT1, PRDX2, FZD1, NRP2, SIRT3, FOXO3, NDRG1, MMP1, SDHB, PGC, PPARG, NKX2-1, ENPP2, IL2RG, PTTG1, ID3, RPS6KB1, NNMT, CEACAM1, BIRC2,
FOSL1, GPER1, MAGEA3, DPP7, IGF1, ZEB1, BIRC3, ADAM17, IL1B, MCM8, CSN2, CDK6, GHSR, ADORA3, HDAC1, ANPEP, FXYD5, EPOR, THRB, PKN1, TRAF3, CAV2, HNF4A, EPHA2, CORT,
PTCH1, MMP7, CDIPT, MBTPS1, SLC2A1, TKT, CAV1, TGFB1, FGF7, MRPS7, PAK1, EPO

Gene list: follicular thyroid cancer cell
